ZNF703 (zinc finger protein 703)
Homo sapiens, ChEA3 tissue library, muscle

Content: genes co-expressed with the factor in samples of this tissue

Co-expressed genes (300):
ZNF768, USP21, HIRIP3, PYCR2, SMOC1, CTDNEP1, SLC2A4RG, EMD, VAMP2, SETD1A, PRR14, DUS1L, ZNF865, PELP1, FUZ, CCDC97, MAP2K7, RSAD1, HOXA3, GSK3A, TAFAZZIN, FASTK, TBX1, CARM1, H1-0,
FBRSL1, VPS4A, TBC1D17, HSPB6, TMUB1, ZNF358, PDE4A, RPA1, SPATA2, CDK11B, ZNF784, TLE1, DENND4B, MED24, SDR39U1, NFIX, MYPOP, HOXA10, UBL7, ATP5F1D, CPTP, CAMTA2, ZNF579, NOXA1, GRK2,
SP2, D2HGDH, DVL1, SLC35A4, EEFSEC, COX6A2, MAP2K2, ACTMAP, SLC25A28, MESP1, MAP3K10, ULK1, METTL25B, LBX1, NFATC2IP, RNPS1, UBQLN4, SOX18, HEXD, ZNF524, MRPL38, CBX7, DHPS, DBNDD1, INTS11,
DMTN, FXYD1, FAM50B, IDH3G, CNKSR1, TESK1, THAP7, ERAL1, MAF1, RMND5B, HTATSF1, DYRK1B, MAMSTR, HOXA5, SLC37A4, TMEM143, FLT4, ECH1, FHOD1, WDTC1, MED25, SPSB3, USF2, RGMA, RNF220,
QDPR, ARX, NFIC, NLRX1, HOXA4, SH2B2, ARAF, AKT1S1, FRS3, RXRB, SBK1, CRAT, PPP1R1A, PLCD3, PSMF1, SEMA6C, TBC1D10B, POLL, NFATC1, ASB10, SCN1B, NPRL3, TMEM201, MN1, PNPLA2,
SIRT3, PCIF1, SYPL2, NEK9, RNPEPL1, PMVK, CACNG6, PROB1, GAMT, ACADVL, SSU72, MEF2D, MDH2, HSF1, SRP68, TRAP1, TAF4, UCK1, LRRC20, ULK3, HADH, TXN2, DHRS11, TECR, TMEM94,
CMBL, IRF2BP1, TMEM52, CUEDC1, DECR2, FOXO4, SLC6A8, UBALD2, RNF10, HOXC9, CELSR2, DYNLL2, RTN2, NATD1, SHARPIN, FHL3, GTPBP3, RASA4, GARIN5A, KLHL38, MACROD1, TRIM7, VARS2, PPM1J, PREB,
DMRT3, ASB16, RPIA, TOB2, PRICKLE3, RXRA, NHERF2, SLC29A2, WDR62, MAOB, DBNDD2, CIMAP1D, ACADS, CA2, C6orf136, CHCHD10, UCKL1, DNAJC4, PARP2, SMDT1, HOXC10, AGPAT3, UBL4A, SHMT1, RANBP10,
ZER1, MID1IP1, HIF1AN, DEXI, DGKZ, REPIN1, NKAIN1, RPUSD3, MLXIPL, MLST8, EPS15L1, ZC3H3, NOL3, FAM89B, NAA10, TMEM109, CACNG1, KANK3, PAQR4, TAB1, MRPS24, CBFA2T3, PATL1, DPH1, ERCC3,
CEBPB, LRRC14B, GOT2, MOB2, HSF4, AKIRIN2, GPIHBP1, TMEM8B, EN1, GTPBP6, MAU2, CHRNA10, MRPL37, SLC43A1, EMC6, SEMA4D, TEF, KBTBD13, TCF15, ABTB1, MRPL16, LDHD, ZNRF1, STK25, RASA4B,
SLC41A3, ALG1L1P, CLUH, CCHCR1, CLYBL, ADSS1, SH2B1, CIZ1, ZNF341, LSM10, MLXIP, TMOD4, CCDC22, CDNF, MRPL12, ZBTB7A, SLC25A11, NEURL1, SDHC, NAA80, RASD2, MPND, POU6F1, POMGNT2, UBAC1,
ALDH5A1, ORAI1, TOB1, ZNF853, GDF1, CASC3, DUSP26, STK11, DNAJB6, DCXR, IPO13, EEF1A2, WRAP73, HCFC1R1, CAMK2B, ZNF777, PEX5, STBD1, PDK2, ACHE, MAP2K3, MLLT6, TLE2, KCNA7, CHMP6
